Gene list: abnormal pituitary gland development
Species: Mus musculus (genes given as human orthologs)
Database: Harmonizome dataset MPO Gene-Phenotype Associations
Description: malformation or incomplete differentiation of the compound gland suspended from the base of the hypothalamus, which secretes somatotropins, prolactin, TSH (thyroid-stimulating hormone), gonadotropins, adrenal corticotropin (Mammalian Phenotype Ontology, MP_0003816)
Link: http://www.informatics.jax.org/searches/Phat.cgi?id=MP:0003816
Set type: phenotype
Association: gene-phenotype associations from phenotyping studies of knockout mice
Measurement: association by various assays depending on phenotype

Genes (26):
HESX1 FGF10 HES1 PROP1 PITX2 FUZ NBEA LHX3 ISL1 CHD7 FGFR2 TCOF1 SOX3 TLE5 B4GALT1 BMP4 SOX2 RPGRIP1L LHX4 HHEX PGAP1 FOXC1 NKX2-1 TRH NOG
INSM1
